Organism: Homo sapiens
Source: Harmonizome dataset COSMIC Cell Line Gene Mutation Profiles
Set type: cell line
Association: gene-cell line associations by mutation of gene in cell line
Measurement: gene mutation by data aggregation

Genes (524):
ARAP2, KIAA1671, RGS12, IL12RB1, MPP3, TGM5, NEUROD4, CCNB3, ZNF518B, ATP2B2, MAP3K12, FRG2C, NRG3, DIRAS3, SOS2, MYOT, OR1F1, TMEM35A, DNAH17, TET1, SLC17A6, UEVLD, RFX1, BRCA2, H3C12,
SLC47A1, KIF15, CACNB4, RAB11FIP1, SACS, STIM2, SYT15, SLC38A8, PSG2, SP140L, MUC6, AHNAK2, OR10G9, USP36, PNMA5, SKOR2, UBE4B, ZNF556, AP5Z1, VPS11, CUBN, ITGAV, D2HGDH, GBA1LP, POLR2A,
MRGPRX4, ADGRG2, PIEZO1, SDC3, ZNF488, EMC8, CIZ1, PROCR, PTPRC, TP53, VPS4B, AMBRA1, SORBS3, HIP1R, GRK1, PRSS12, NCAPG, ACKR5, CTU2, FZD8, XKR3, TMEM14A, RETSAT, POMGNT1, OR10H5,
TMPPE, GRHPR, SORCS3, SYNE2, UVRAG, SPOPL, BRCA1, PDXP, WDR55, ARHGAP11A, ROPN1B, TAPBP, PAOX, COL6A3, SENP7, KCNRG, HGS, ATP6V0A2, HSPA12A, PCDHB6, AFDN, DYNC1I2, ZNF654, MYO5B, S1PR2,
CDK5RAP2, SI, CRISP3, ZBTB5, INO80D, OR10J1, KCNK17, RANBP3L, ADGRL2, TIMMDC1, IFNW1, PML, SIRT6, TG, CABP4, DST, FOXJ2, ADAMTS16, SCAMP2, CCR5, AJAP1, PRDM16, SNX32, ANO9, TERF2,
CLIC6, BOD1L1, MUC4, SECISBP2, ZNF836, NLRP7, GRIK1, EP300, PATJ, OPRM1, RASGRF1, DOP1A, SUPT5H, OR1L4, ZNF579, DGCR2, MAGI2, PBRM1, GPN3, MAMDC2, PROZ, ANKRD30B, KLC1, ZNF800, MGLL,
UBR1, PRKCE, DIP2C, KALRN, HMBS, GLO1, FRYL, ANO2, SMPD3, MST1, ZNF618, EEA1, LAMA3, DOK3, LAMC3, OR52B6, ZNF30, SLC16A1, DCAF4L2, KDM3B, CERKL, ACIN1, CNR1, COLEC10, PRDM2,
ATP12A, HAUS7, NKTR, PCSK9, DCTN4, UBXN11, ATG4B, MUC5B, PCDH18, GRM1, IRF9, CNKSR2, ZBTB49, ANAPC1, MKI67, TTC39C, HPS4, HMCN1, CYP3A5, GLI3, SEPTIN11, TBX21, PANX3, AGFG1, ETV2,
GORAB, PRRT2, SDR9C7, NCKAP1, AEBP2, GOPC, TM2D2, UTRN, TRAF5, PLEKHG3, FAM120A, CYP2U1, MYL1, VEZT, F8, LEPR, MRPL20, RFFL, OTOP1, EXD2, CRIPT, NTNG1, APOBR, MYLK2, SUSD2,
MUC5AC, FBXO38, ATP5PD, FCN1, PTPRB, PARN, TMPRSS15, HLTF, TBK1, RALGPS1, ZNF2, TGFBR3, ZBTB7B, ABHD14B, FHIP2A, PGBD2, RMND1, VPS13D, RUSC1, FBXW2, SPATA20, FMO2, PAFAH1B1, KRT80, LIFR,
VWA1, FDXR, SLC22A2, ANO4, KCNS3, SPEN, C1RL, SLC6A5, NPTN, OR2T33, ARHGEF19, TUT4, DNAJC6, SAP130, USP6, COL16A1, PRG4, MROH2B, ADAM21, PDGFRA, GPR17, PHC2, KLRF1, PLG, ADCK1,
SATB2, VPS13A, TNFSF13B, MYO1D, FRMD4A, UMODL1, MUTYH, ARHGAP35, SMC5, UBAP2, CST5, CDHR3, SETDB2, COX11, NUP107, SUPT20H, MRPL22, MIGA1, MAP1A, CACNG7, DPYSL3, ITGAX, ZNF777, DPP9, MBD5,
OR4S1, PDZRN3, DMBT1, HSP90AB1, GAPDH, CAST, UBA1, TRIOBP, PCDHB16, NMUR2, PCLO, PAF1, SMG6, REPS1, TBCD, ALG5, ATP11A, BNC2, TMEM132B, LIN7A, C7, NWD1, FGFR2, OSBPL5, RBMX,
TRIO, A2ML1, PCDHA4, ANOS1, MYH14, CCNA1, ADGRV1, GLRX, KCNK15, GYPB, JAK1, MCM6, HS6ST3, HPR, ULBP3, MDC1, TRUB2, PPM1M, SPNS1, FOXL1, KIF2C, FAM234A, GPRIN2, GOLM1, CCDC88C,
LRIG3, DDX43, IRAK2, FCGBP, INCA1, USP37, CDCA2, EIPR1, INSYN2B, DOCK8, HNRNPH3, TNFRSF13B, CHRNA7, GRIA2, NEDD9, SLC16A3, POGZ, RDM1, GABRP, BTBD9, SARS1, DGCR8, ADGRG6, CCDC13, AGBL4,
WASH4P, SH2D2A, ARHGEF2, CREBBP, ZC3H7B, SFSWAP, CCDC14, BTN3A3, SMARCA4, NR2C2, MAP3K6, AUTS2, CLASRP, APOB, SLIT3, H3-4, VWF, PTGS2, ITPR3, SEMG2, MAP3K10, PAN2, CNTN1, BRD10, FCRL2,
CCL18, RNF38, KCNA4, GPATCH8, BRPF3, COL25A1, LMF2, ZZZ3, PKHD1, AHNAK, TAPBPL, LBR, HSPG2, IL17RB, PHIP, PTOV1, CCNF, ZNF292, OR10V1, NAPA, ZNF358, LRIG2, MSLN, MYO9A, MUC3B,
ADAMTS2, RAD51, SCN9A, LAMC2, GALK1, ZNF91, ASB2, PLCD3, AGO1, SERPINA12, CADPS, SEMA7A, FNDC1, GOLGA2, EEF1A1, PRRC2B, IQSEC3, STT3B, TRAP1, NRXN1, RUVBL1, ISL1, JAK3, USP39, PHRF1,
KYAT3, BCAN, LAMA1, PLEKHA7, OLFML1, ETV5, EDC4, MBD2, WDR70, HRH2, BLTP1, COMMD7, FASN, KIF18B, ABCA13, ARFGAP3, ITGA3, RREB1, CACNA1C, ANKRD60, CFAP74, MYH2, MIB1, CSMD3, FAM169BP,
KNG1, BTG4, POM121L2, IPO11, MIER2, HPCAL1, RANBP2, DCDC2, USPL1, ATF7, SP1, DENND1C, PPP2R3A, AHCTF1, RAVER1, KIF1A, PROM1, ACBD5, SEC24B, ARHGAP10, COL3A1, KIF17, DNAH10, LAD1, DEFB129,
LSM7, UPK3BL1, SMURF1, GOLGA3, TNFRSF4, ARHGAP29, CDC25B, ASZ1, NAV1, KRTAP1-3, PPM1F, CFTR, N4BP1, OR5I1, NPHP3, USP34, PTP4A2, IGFLR1, GCN1, HNRNPL, MED17, PCDHB14, SFTPB, MUC3A

Gene list: OCI-M1
Human acute myeloid leukemia cell line; established from erythroleukemia blasts, AML M6, of a 62-year-old patient following a 7-year chlorambucil treatment for chronic lymphocytic leukemia. (BRENDA Tissue and Enzyme Source Ontology, BTO_0004622)
